Organism: Pseudomonas aeruginosa PAO1
Source: Gene Ontology annotations
Aspect: biological process
Evidence codes: IBA biological aspect of ancestor

Genes annotated directly: involved in, IBA (4):
- braB (branched-chain amino acid transporter)
- braC (branched-chain amino acid ABC transporter substrate-binding protein BraC)
- braZ
- PA4913 (ABC transporter)

Further genes annotated to more specific terms (5):
PA4912, PA4910, braD, braF, PA2039

GO term: valine transport
The directed movement of valine, 2-amino-3-methylbutanoic acid, into, out of or within a cell, or between cells, by means of some agent such as a transporter or pore.
Identifier: GO:0015829
Parent terms: is a branched-chain amino acid transport; is a neutral amino acid transport
Child terms with annotated genes: L-valine transmembrane transport (8)
